language disorder
Saccharomyces cerevisiae S288C, Alliance of Genome Resources disease annotations

A communication disorder that involves the processing of linguistic information.

Identifier: DOID:93
Synonyms: acquired language disorder; acquired language disorders; language disorders
Parent terms: is a communication disorder
Child terms with annotated genes: neurodevelopmental disorder with thin corpus callosum, hypotonia, and absent language (1); dyslexia (1); Language Development Disorders (7)
Evidence codes: IEA electronic annotation

Associated genes (2):
- ARC19 (Arc19p): implicated via orthology, IEA based on ARPC4 (Hsa)
- CCT3 (chaperonin-containing T-complex subunit CCT3): implicated via orthology, IEA based on CCT3 (Hsa)

Further genes annotated to more specific terms (9):
CCH1, CDC24, CDC4, EFB1, KAP104, RCK1, RMT2, RRT13, SIN4
